Organism: Candida albicans SC5314
Source: Gene Ontology annotations
Aspect: biological process
Evidence codes: IBA biological aspect of ancestor

Genes annotated directly: involved in, IBA (4):
CAALFM_C208960CA, CDC11, SEP7, SPR28

Further genes annotated to more specific terms (3):
CAALFM_C106700WA, GSC1, RGD1

GO term: division septum assembly
The assembly and arrangement of a septum that spans the plasma membrane interface between progeny cells following cytokinesis. The progeny cells that form a division septum are not able to exchange intracellular material.
Identifier: GO:0000917
Synonyms: division septum formation; formation of division septum
Parent terms: is a cell septum assembly
Child terms with annotated genes: mitotic division septum assembly (4)
